Organism: Macaca mulatta
Source: Gene Ontology annotations
Aspect: molecular function
Evidence codes: IEA electronic annotation

Genes annotated directly (1):
- GCHFR: enables, IEA

GO term: GTP cyclohydrolase binding
Binding to a GTP cyclohydrolase.
Identifier: GO:0044549
Parent terms: is a enzyme binding
